carnosol CTD 00002718
Homo sapiens, Enrichr library DSigDB

Set type: genes related to a drug: targets, kinase assay hits, perturbation signatures and literature links
Resource: http://tanlab.ucdenver.edu/DSigDB/DSigDBv1.0/

Genes (25):
AHR CYP1A1 CYP1B1 EHMT2 GAPDH GCLC GCLM GSTO1 HMOX1 ICAM1 IKBKB MRGPRX1 NFE2L2 NFKBIA NR2E3 PAFAH1B2 PAFAH2 PLA2G7 PLK1 PPP1CA PRMT1 RELA SMAD3 TDP1 TNF
